Set: PMC2880427-bcr2472-S6.xls-core Down Edge weights-Unnamed 5
Species: Homo sapiens
Database: Enrichr library Rummagene signatures
Study: PMC2880427
Set type: gene sets mined from supplementary tables of open-access papers
Resource: https://rummagene.com/

Labelled down (47):
- ABT1 (activator of basal transcription 1)
- ACAT2 (acetyl-CoA acetyltransferase 2)
- ADSS2 (adenylosuccinate synthase 2)
- AREL1 (apoptosis resistant E3 ubiquitin protein ligase 1)
- CAMK1 (calcium/calmodulin dependent protein kinase I)
- CMAS (cytidine monophosphate N-acetylneuraminic acid synthetase)
- COG5 (component of oligomeric golgi complex 5)
- DISC1 (DISC1 scaffold protein)
- FDPS (farnesyl diphosphate synthase)
- FGD2 (FYVE, RhoGEF and PH domain containing 2)
- FUS (FUS DNA/RNA binding protein)
- GHITM (growth hormone inducible transmembrane protein)
- GOT2 (glutamic-oxaloacetic transaminase 2)
- HNRNPH1 (heterogeneous nuclear ribonucleoprotein H1)
- HSPA4 (heat shock protein family A (Hsp70) member 4)
- LAIR1 (leukocyte associated immunoglobulin like receptor 1)
- LAIR2 (leukocyte associated immunoglobulin like receptor 2)
- MAD2L1BP (MAD2L1 binding protein)
- MAP4K2 (mitogen-activated protein kinase kinase kinase kinase 2)
- MBTPS1 (membrane bound transcription factor peptidase, site 1)
- MFN2 (mitofusin 2)
- MFNG (MFNG O-fucosylpeptide 3-beta-N-acetylglucosaminyltransferase)
- MLX (MAX dimerization protein MLX)
- MSH6 (mutS homolog 6)
- NDFIP1 (Nedd4 family interacting protein 1)
- NDUFS1 (NADH:ubiquinone oxidoreductase core subunit S1)
- NDUFV3 (NADH:ubiquinone oxidoreductase subunit V3)
- NUP50 (nucleoporin 50)
- OGT (O-linked N-acetylglucosamine (GlcNAc) transferase)
- PDHA1 (pyruvate dehydrogenase E1 subunit alpha 1)
- PIAS2 (protein inhibitor of activated STAT 2)
- PTGDR2 (prostaglandin D2 receptor 2)
- RNH1 (ribonuclease/angiogenin inhibitor 1)
- RRAGA (Ras related GTP binding A)
- SLC39A7 (solute carrier family 39 member 7)
- SLC66A3 (solute carrier family 66 member 3)
- SLC71A1 (solute carrier family 71 member 1)
- SNX15 (sorting nexin 15)
- SRSF2 (serine and arginine rich splicing factor 2)
- SYK (spleen associated tyrosine kinase)
- TARDBP (TAR DNA binding protein)
- TERF2IP (TERF2 interacting protein)
- TFG (trafficking from ER to golgi regulator)
- TNFAIP2 (TNF alpha induced protein 2)
- TOM1L2 (target of myb1 like 2 membrane trafficking protein)
- TPP2 (tripeptidyl peptidase 2)
- TUFM (Tu translation elongation factor, mitochondrial)
